Organism: Homo sapiens
Source: DisGeNET, all sources
Class: Neoplastic Process

Score 0.3 or more (22):
MIR155, MIR222, MIR409, MIR10A, MIR127, MIR136, MIR146A, MIR154, MIR193A, MIR224, MIR30A, MIR34B, MIR34C, MIR302D, MIR369, MIR370, MIR410, MIR511, MIR432, MIR494, MIR487B, MIR938

Score 0.1 to 0.3 (11):
MEN1, CDKN1B, CDKN1A, BRCA2, CDKN2B, CDKN2C, CHGA, POMC, SST, TP53, KIF16B

Score below 0.1, mostly text-mined (234):
GAST, SCLC1, ASCL1, SYP, MTA1, BCL2, CTNNB1, EGFR, SLC6A2, OTP, CD44, ELK3, EPHB1, RAF1, TGFB1, TTF1, IGF1, INSM1, MGMT, PAX5, PIK3CA, PYY, SSTR2, NKX2-1, DLL3,
RASSF1, CD274, AKT1, APC, CCKBR, CDKN2A, CCN2, DAD1, MTOR, GRP, HDC, KIT, KRT19, MYC, NME1, NOTCH1, PDGFRA, PIK3CB, PIK3CD, PIK3CG, MAPK3, MAP2K1, RET, SCTR, SDHD,
SIM2, SSTR1, TERT, TTR, VEGFA, SMUG1, ACTB, AMY1A, AMY1B, AMY1C, AMY2A, AMY2B, APLP1, APP, AQP4, STS, ATP1A2, ATP4A, BAAT, CEACAM1, BRAF, CA2, CALCA, CASP8, CCNA2,
CCNE1, CDH1, CDH13, CDK6, CDKN2D, CDX2, CFTR, CHRNA7, CLU, CPE, CLDN4, CLDN3, DDC, DES, DIO3, EGF, EPHB2, ERBB2, ERBB4, ETS1, FGF3, FHIT, FOS, FOSB, GABPA,
GCG, GHRH, GIP, GLI1, GNAS, GSK3B, GSTP1, HIF1A, HOXC6, HES1, HSP90AA1, HTR2B, IFI27, IL12A, ISL1, JUN, JUNB, JUND, LUM, SMAD4, MAP2, MCAM, CD99, MKI67, MLH1,
MMP2, CD200, ABCC1, MSH2, MSMB, MST1, NEUROD1, NF1, NFE2L2, NFKB1, NGF, NMB, NTS, SERPINE1, PAK3, PCNA, PDGFA, PDGFRB, ABCB1, PIP, PITX1, PLAU, PLCB3, PLG, POU3F2,
POU4F1, PRKD1, PSMD9, PTEN, PTH, PTHLH, PTPRN, RAD51C, RARB, RNASE3, RPE65, RTN1, SCT, SLC2A1, SLC3A2, SLC18A1, SMS, SOX2, SSTR5, STC1, TAC1, TGFA, TGFB2, TGFB3, TIMP3,
UCHL1, UVRAG, VIM, WT1, CXCR4, KMT2D, HMGA2, FZD7, TP63, SPHK1, GPRC5A, CLDN2, CLDN1, ATG12, ZFYVE9, NAPSA, CARTPT, KEAP1, BCL2L11, PRMT5, CIB1, ZNRD2, IGF2BP3, DCTN6, POLQ,
MAGED2, CKAP4, NLRP1, TBC1D9, SATB2, CRTC1, RAB38, PRKD2, MYCBP, HPGDS, TMED7, BCOR, RTN4, INTS2, MARCKSL1, WLS, TMPRSS13, LMLN, CDHR1, SPECC1, PIK3IP1, OR51E1, IPMK, NUTM1, TICAM2,
MIR100, MIR21, MIR431, MIR497, MIR885, TMED7-TICAM2, LOC105373985, H3P23, H3P10

Disease: Carcinoid Tumor
UMLS: C0007095
